Organism: Homo sapiens
Source: miEAA, miRWalk GO mature

microRNAs (11):
- hsa-miR-149-5p
- hsa-miR-16-5p
- hsa-miR-183-5p
- hsa-miR-18a-3p
- hsa-miR-192-5p
- hsa-miR-193b-3p
- hsa-miR-210-3p
- hsa-miR-215-5p
- hsa-miR-222-3p
- hsa-mir-31
- hsa-miR-484

microRNA set: GO0005828 kinetochore microtubule
